neuron-neuron synaptic transmission
Drosophila melanogaster, Gene Ontology annotations

The process of synaptic transmission from a neuron to another neuron across a synapse.

Identifier: GO:0007270
Parent terms: is a chemical synaptic transmission
Aspect: biological process
Evidence codes: IBA biological aspect of ancestor; IEA electronic annotation; IMP mutant phenotype

Genes annotated directly (4):
- fusl (fuseless): involved in, IMP PMID:18385325; IBA
- cdm (cadmus): involved in, IMP PMID:14504225
- svp (seven up): involved in, IMP PMID:14504225; IEA
- lap (like-AP180): involved in, IMP PMID:14504225
